Transcription factor: TSC22D1 (TSC22 domain family member 1)
Species: Homo sapiens
Database: ChEA3 tissue library, endocrine glands
Content: genes co-expressed with the factor in samples of this tissue

Co-expressed genes (300):
NPC2, PTK2B, PRR15, HEY2, MPZL2, TMT1B, INHBB, NAB2, TMC6, COL8A2, HPN, GRB7, LGALS3, TNFSF13, ARMCX3, BHLHE41, STING1, APLP2, RAB27A, CAMK2N1, ASPNAT, TMEM243, DUSP6, LPAR5, FAM43A,
CLDN16, SLC22A31, SPRY1, KCNK5, RXRG, STXBP6, GALNT12, MXRA8, IGSF8, ST3GAL5, LTBP3, ECRG4, TGFA, BHLHE40, TPT1, RTL4, TMEM255A, PROS1, PTK7, C1orf115, PDE5A, ORMDL3, SSH3, RNF146, UNC5CL,
TIMM8AP1, TRDC, ELMO3, SCX, DTX4, VWA1, S100A13, SEMA3F, GGT2P, SERPINA1, RASD2, CFI, MSN, ARMCX6, FBN3, RAB25, KCNN4, CTSH, ETV4, GLT1D1, ANXA1, ICAM5, EVPL, NMB, SUSD6,
NOD1, RHPN1, CLU, PPL, SNX1, TACSTD2, WDR86, EPHB6, RPS4X, ERFE, RGL3, GABRB2, AQP1, EPS8L1, VASN, DUOXA1, UBE2QL1, LRP5L, PRSS23, CDC42BPG, BPIFB9P, RAPGEF3, PLEKHA4, LMO3, GPR27,
RAB34, OR4D10, SPINT2, FUCA1, SYTL1, PDLIM4, RING1, CRTC1, CITED1, SDC4, FYN, SIGIRR, PKP4, FAM20A, SSBP4, MFGE8, PHEX, LCN12, ANKS6, FAM171A2, CHI3L1, HNRNPUL2, DHRS3, IGFBP6, RHOU,
GALNT7, LSR, ACVR1, TCERG1L, BPIFB5P, ABCA2, CDH3, FOXI2, THEM5, SPRED2, CNKSR1, TSPAN9, EPS8, PTP4A3, CLDN4, AC006449.1, AC006449.2, AP1M2, ANKH, PRR29, PGGHG, WARS1P1, RNF183, LBH, TRAK2,
FOXP4, CYSLTR2, ZHX2, F11R, STIM1, PPP1R7, RAP1AP, SYNDIG1L, CBLN1, EPHB3, AGR2, S100A1, ZBTB42, CHPT1, CLDN7, FAM3C, GNL1, CACNB1, S100A4, PTPRF, GJB3, TDRP, ERBB2, NKX2-1, EFHD2,
DAB2IP, SLC27A6, RARG, BDH2, SFTA3, PPP1R21, GGTLC5P, RNF224, TMEM278, GGCT, CISH, JCAD, GPRC5B, ADK, HGSNAT, EFHD1, PRKD2, SLC25A47P1, PLEKHH3, PRR36, PLXNB1, DDAH2, ADGRE5, TMEM100, NELL2,
LAD1, PPARD, MACROD2, CDK5RAP2, UNC5B, PTCHD3P2, CRYGN, RNF128, AUTS2, ICAM1, MAPK13, NAALADL1, PLXNB2, PGAP3, PARP9, ADORA1, NINJ1, TMSB4XP3, MUC15, TMEM98, ZNF319, TMC4, MST1R, EMB, ZFP36L1,
RP11-216L13.16, ISY1-RAB43, DCSTAMP, EEF1A1, KRTAP5-10, LEMD1, ARMCX2, PAK1, GPR108, SPRYD3, RALY, CHST2, PERP, PRDM1, CAMSAP3, VAMP4, SPINT1, KIF22, XXCOS-LUCA11.5, EPOR, SNX25, EPCAM, DCST2, TGFBR1, SLCO1C1,
AC007325.2, RTL5, VSIG2, TIMP1, DDR1, SLC22A17, RUSF1, NECTIN4, CD300LF, C1QTNF5, PLA2G2E, AC072052.7, CRIP2, IKZF2, CD63, RP4-809F18.1, SLIT1, VAMP8, HDAC1, ARHGEF16, GGT3P, PARP4, CTA-246H3.8, STK32A, FOXQ1,
DNAJB2, LCA5, CD164L2, CARNS1, IFNWP2, NKX2-8, RP11-478C6.6, VN1R85P, APLNR, SIPA1L2, PDE9A, RETREG2, SHROOM4, ISLR, LMBRD1, SUSD2, SNX22, FAAH2, MYH10, GGT8P, MAGEF1, TMEM43, ST6GALNAC6, C1orf116, SSTR3
